GO term: atrial septum secundum morphogenesis
Species: Homo sapiens
Database: Gene Ontology annotations
Description: The process in which anatomical structure of an atrial septum secundum is generated and organized.
Identifier: GO:0003290
Parent terms: is a atrial septum morphogenesis; part of septum secundum development
Aspect: biological process
Evidence codes: IMP mutant phenotype

Genes annotated directly (1):
- GATA4 (GATA binding protein 4): involved in, IMP PMID:20347099
